microRNA set: CCDC58
Species: Homo sapiens
Database: miEAA, miRTarBase mature

microRNAs (17):
hsa-miR-4282, hsa-miR-374a-3p, hsa-miR-136-5p, hsa-miR-16-1-3p, hsa-miR-520d-5p, hsa-miR-4668-5p, hsa-miR-515-5p, hsa-miR-524-5p, hsa-miR-3163, hsa-miR-2115-3p, hsa-miR-16-5p, hsa-miR-944, hsa-miR-361-5p, hsa-miR-629-3p, hsa-miR-24-3p, hsa-miR-519e-5p, hsa-miR-2681-5p
